Set: Transglutaminase, conserved site
Species: Homo sapiens
Database: Harmonizome dataset InterPro Predicted Protein Domain Annotations
Link: https://www.ebi.ac.uk/interpro/entry/IPR013808
Set type: protein domain
Association: protein-protein domain associations by sequence similarity to domain signatures
Measurement: association by computational motif search

Genes (9):
TGM7, TGM6, TGM4, TGM5, EPB42, TGM1, TGM3, F13A1, TGM2
